Organism: Rattus norvegicus
Source: Rat Genome Database disease ontology annotations
Evidence codes: ISO sequence orthology; ISS sequence or structural similarity

Genes annotated directly (14):
- Map1b (microtubule-associated protein 1B): ISO from ClinVar PMID:25741868
- Clcn4 (Cl-/H+ antiporter 4): ISO from ClinVar PMID:25741868
- Lins1 (lines homolog 1): ISO from ClinVar
- Plcg1 (phospholipase C, gamma 1): ISO from ClinVar PMID:25741868
- Map3k7 (mitogen activated protein kinase kinase kinase 7): ISO from ClinVar PMID:25741868
- Flna (filamin A): ISO from ClinVar PMID:28492532
- Kmt5b (lysine methyltransferase 5B): ISO from ClinVar
- Nsd2 (nuclear receptor binding SET domain protein 2): ISO from ClinVar PMID:23823660
- Chd7 (chromodomain helicase DNA binding protein 7): ISO from ClinVar PMID:25741868
- Mrps34 (mitochondrial ribosomal protein S34): ISO from ClinVar PMID:25741868
- Abcd4 (ATP binding cassette subfamily D member 4): ISO from ClinVar PMID:25741868
- Fgfr2 (fibroblast growth factor receptor 2): ISO from ClinVar PMID:10067911
- Nos1 (nitric oxide synthase 1): ISS from MouseDO
- Pak3 (p21 (RAC1) activated kinase 3): ISO from ClinVar PMID:25741868

Further genes annotated to more specific terms (1):
- Foxf1 (forkhead box F1)

Disease: hypertrophic pyloric stenosis
A pyloric stenosis characterized by the enlargement of the muscle surrounding the pylorus, causing severe projectile non-bilious vomiting.
Identifier: DOID:12638
Synonyms: congenital hypertrophic pyloric stenosis; congenital or infantile stricture of pylorus; MIM:PS179010
Parent terms: is a pyloric stenosis
Child terms with annotated genes: Infantile Hypertrophic Pyloric Stenosis 5 (1)
